Relations of Homo sapiens MMP26 in curated interaction databases, through Pathway Commons

MMP26 interacts with ADGRL3 (IntAct/BioGRID) [PMID 28514442, 33961781]; BCAS3 (BioGRID) [PMID 33961781]; BCAS4 (BioGRID) [PMID 33961781]; CNTNAP3B (IntAct/BioGRID) [PMID 28514442, 33961781]; EFR3A (IntAct/BioGRID) [PMID 28514442]; EPHA4 (IntAct/BioGRID) [PMID 28514442, 33961781]; ERRFI1 (BioGRID) [PMID 20351267]; FECH (IntAct/BioGRID) [PMID 28514442, 33961781]; GALNT11 (BioGRID) [PMID 33961781]; GDF11 (BioGRID) [PMID 33961781]; GNB2 (IntAct/BioGRID) [PMID 28514442]; IGFBP1 (HPRD) [PMID 12119297]; LAMB2 (IntAct/BioGRID) [PMID 28514442]; MMP9 (HPRD) [PMID 12586837]; NME4 (IntAct/BioGRID) [PMID 28514442]; NXPH4 (BioGRID) [PMID 33961781]; PDF (IntAct/BioGRID) [PMID 28514442]; PPP1R10 (IntAct/BioGRID) [PMID 28514442, 33961781]; PTPRK (IntAct/BioGRID) [PMID 28514442, 33961781]; RAD21 (BioGRID) [PMID 33961781]; SERPINA1 (HPRD) [PMID 12119297]; SLC25A20 (IntAct/BioGRID) [PMID 28514442, 33961781]; UQCC3 (IntAct/BioGRID) [PMID 28514442]; ZNF146 (IntAct/BioGRID) [PMID 28514442, 33961781].